INTS5 (integrator complex subunit 5)
Homo sapiens, TransmiR v3, ChIP-seq

Level 2: binding at a promoter supported by high-throughput data (1):
- hsa-mir-4422
